Organism: Homo sapiens
Source: GTRD 20.06 (part 5 of 5)
Method: at least one ChIP-seq meta-cluster of the factor in the promoter, -1000 to +100 bp from the transcription start site

Bound genes, continued:
NAPSA, RPRD2, SLX9, ARL6, C5orf24, PALB2, RPL29, AC008115.1, MT-TM, DOK3, SNORD50B, PENK, SLC22A16, CCDC144CP, ENSG00000280132, TBC1D9B, ENSG00000211829, ANTXR1, CHKA, PRMT6, ENSG00000250330, SRGAP1, AC005342.1, TPRA1, WDR53,
FRG1-DT, CHCT1, RN7SL36P, TARBP2, APLP2, ENSG00000269403, ATMIN, CEBPA, PSCA, ZBTB32, IFT88, B4GALNT1, DENND6A-DT, RASA3, COMMD1, RHPN1, GUK1, ZNF615, CHFR, AP001107.3, HMGCL, CD151, AC133106.1, AC090844.2, ZSCAN9,
VHL, SEPTIN9, SORCS1, SMIM10L2A, TUBB, MTX1, EMX2, ATP1B1, NPRL3, BECN1, MED22, FAM187A, ALDH3A2, PSMB10, SH2D2A, HACD4, SLFN11, OGFOD3, ENSG00000265818, AC022098.2, RGS20, EDRF1-DT, AL161772.1, ECI2-DT, DHX38,
DAO, ZNF425, KCNMA1, Z93241.1, ELOVL5, GLB1L, BCL2L14, BTNL12P, AL031848.2, ARPC2, CDKL3, GALNT11, TMEM129, FBXO36, DKKL1, RALGAPA1P1, KCNK1, POLD4, MYL6B, NDC1, ENSG00000205534, MPPE1, STARD4-AS1, PHLDB1, SERBP1,
FLT3, RPL14, IBA57, PEDS1, ZNF567, OGA, ARL14EP, AP005264.4, FAM193A, LINC01852, AL118558.3, RPL12, CD22, ENSG00000261420, CYP27C1, RTN4R, CHD8, PMS2P3, LSM10, MYCBP2-AS1, H4C1, NDUFA11, CERS5, DCUN1D4, TMEM171,
CENPP, ANKRD11, AC084036.1, GALNT1, PPP1R18, COG5, AC108058.1, ALDH2, PRKRA, TMEM70, RNU2-4P, ZNF407, FKBP1A, ELL2, LGR5, AC091271.1, PRELID2, PML, GLRX, NDUFA7, ZNF337, ANAPC7, LOC112268270, ENSG00000279048, DDX5,
ERI3, ENSG00000229388, AVPR1B, DDA1, ACBD5, LY6S-AS1, THSD4, HOTAIRM1, TWF2-DT, PSMG2, EIF2B5, C6orf120, CCNYL1, CAV2, RPS6KA2, MRPL14, MRPL36, STK10, CDR2, ENSG00000215878, RRAGC-DT, STAT2, PCMTD1, H3-3B, MIR3145,
CCT5, YKT6, CDKN2C, HOOK1, ENSG00000272734, TACC2, RIN1, TRIAP1, NXT2, SUPT7L, PNPLA2, AC092265.1, MBLAC2, ENSG00000244627, RAB10, MRPL21, DNAJC4, FAM135A, PAQR9-AS1, ACAD8, MTERF4, ENSG00000228956, CACYBP, AC026124.2, WDR54,
PPP1R12A-AS1, ABCB1, PBX4, ENSG00000267519, ENSG00000261886, AGPS, AC093503.1, MAPK8, ENSG00000272969, ENSG00000267334, KLK1, ADGRV1, AC074050.2, ANKRD54, ITPR1-DT, CTSC, ZEB2, ENSG00000276718, ZBED4, RRP7A, PSAP, ARFGEF1, MMP15, TLX1NB, C3orf70,
EMD, NDUFB6, ENSG00000232273, CADPS2, PRMT1, AP003680.1, STEAP2-AS1, ETS2, ZFP69B, KIF21A, ZNF619, XAB2, FLJ33534, PPIB, DNAJC10, SEC22A, RAB33B-AS1, RB1-DT, COPA, RPL36A, GNB5, ATP5PB, SSBP4, SNHG29, SLEAR,
AL353708.3, NFATC3, ENSG00000268750, LOC124906712, CCNDBP1, TIMM29, MIR4518, SIAH2, ATP6V1A, TXNDC17, EGFL7, REPS1, AC073957.1, ZNF329, GABPB1, TP53BP1, ENSG00000257135, ACD, CLDND2, OXSM, SPIN2B, VPS39, FBXL2, TMEM11-DT, ALKBH4,
RECQL, AC020765.2, ZNF592, ENO2, GGT1, IL20RA, TAOK2, ZFP28, KLC1, AC015849.2, MT-ND5, AIRIM, RBBP9, EFHD2, HEIH, H4C11, ICAM4, AK2, ATOSA, PRLH, POLR1B, FOXJ2, PEG10, HSF2BP, MAPKAPK2,
DUSP22, ATP6V0D1, ENSG00000248925, UBE3B, AL163953.1, AC006116.9, MTA3, TTC5, AC008738.1, NOP53-AS1, BLTP3A, SLC25A30, RTL5, RNVU1-3, COPE, TMEM63A, CRY1, RNVU1-23, FBXO45, ABCC4, DNAJC9-AS1, ENSG00000125695, HRAS, OAZ1, NTM,
CCDC140, POP4, MAP1LC3B2, ENSG00000280331, OGT, AC004702.1, AC002310.2, LOC101929609, ZNF286A, APBA3, SOX21-AS1, PSMD12, SIRT2, ATP5PD, EIF6, MISP3, R3HCC1, DPP9, FYTTD1, NADK2, POLDIP2, MACF1, ENSG00000259522, SLC39A7, CCZ1,
SARNP, AC020922.4, STMN3, WDR83OS, ENSG00000233225, SSBP3, RUMY1, MTPAP, CTPS1, IRAK1BP1, ARFGEF3, HECTD2, EEF1A1P23, HIBADH, ENSG00000279841, KIAA1958, PTGES2, PNMT, ZNF664, IL16, ZNF277, INTS6-AS1, ENSG00000266950, TMEM176B, AC074029.3,
TMEM147, TMX4, SNORD45A, RGMB, EIF4G1, AC090023.2, SNX29, PRKAR1B, TMLHE, TDRKH, LINC00472, UBR1, AKNA, DEPDC1, DDX6, LOC105369728, RAD54L, CATIP-AS2, PRPF6, KASH5, AL354674.1, AP4S1, ATP8B3, FAM227B, MIR3621,
SPG11, USP33, LMO2, NCF1, HSF2, RCHY1, NOS3, ENSG00000272438, WNT11, LINC01366, PSMC1, GNAI3, ACY3, ENSG00000255507, REEP4, MRTFA, AC022182.1, PRKCQ-AS1, EREG, FUNDC2, HES4, ENSG00000245281, VIPAS39, ZNF544, LOC105372165,
KDM5A, PALS2, RPN1, TENT5C-DT, SYNE4, PYGO1, KDM6A, KRT86, ZNF581, FXYD5, POLR2I, ZBTB34, AC013731.1, HMGN5, KCTD21, HSH2D, ENSG00000225806, NDNF, PXN-AS1, GSTO1, CORO7, AC027307.3, UPF1, POPDC2, SMAP1,
MT-ATP8, MPDU1, SPOCD1, ARHGAP33, AL132857.1, ODAD1, BCR, ACSF2, SOWAHA, AC243585.2, ATP5MF, ENSG00000233806, PKD2L2, ACY1, HOXC-AS1, ENSG00000225138, MIR4505, KLHL35, HAPSTR1, NLRP3, XKR6, NDFIP2-AS1, IRS1, MFSD1, JRK,
CHRAC1, SLC24A4, ENSG00000248955, SKP2, CWH43, CLDN23, PTPN14, AC005229.4, AC002470.1, TRIM6, NINL, PTCH2, EYA2, ENSG00000268849, CCL25, BMP8B, CANT1, TRMT61B, MIR615, MACIR, GTSF1, C1QL3, AL353801.3, AC026691.1, ENSG00000229462,
PREPL, ENSG00000177337, SCRN1, DGAT1, TTC14-DT, SNORD52, NAGA, TSLIG3C, SUFU, CHRM3-AS2, ENSG00000246889, USP3-AS1, CIBAR1-DT, ENSG00000228791, ARL6IP5, ANO10, SEC61G-DT, PXDC1, MIB2, P3H3, LOC124904631, TMEM246-AS1, SLC41A3-AS1, FAU, ENSG00000224043,
ENSG00000233108, LRP3, SLC25A26, ENPP4, ENSG00000111850, FAM13B, PITX2, ZSWIM9, PIERCE2, HAPLN1, ZNF207, RPL8, DPH5-DT, DRAM1, MEX3A, EVA1C, C18orf32, BFSP1, PCNX4-DT, ENSG00000233937, INO80B, NOCT, PDE5A, ATP6V1B2, NFATC4,
LRIG1, DUSP4, OTOP2, ENSG00000279259, PIGBOS1, FOXRED1, ZBTB26, RPL22, C1orf56, HMMR, ENSG00000272523, AC002310.4, CCT6B, TBC1D22B, RNA5SP21, TLK1, OSBPL8, ZNF570, VDAC3, KIF20A, CDK14, TTBK1, TNFRSF17, RCC2, ENSG00000273750,
SNHG15, H2BC12, ZDHHC5, CCNT2, ISY1-RAB43, CD276, SOWAHC, ENSG00000267799, SEPTIN6, BRPF3, RBIS, RAB27A, SNORD45C, CLINT1, MIR153-1, GAS7, IMPA1, ENSG00000271888, DPH6-DT, PLOD1, PLA2G4C, DERL2, PGLS, ANTXR2, ENSG00000177822,
KMT5B, BTF3, MIR3912, AL109811.4, LINC01962, NUDT17, KXD1, POU3F3, ENSG00000176933, FYRD1, LINC01547, ENSG00000280161, F2RL3, GID4, RNY3, PSMA4, PCBD2, MFAP3, NIFK, WNT5A-AS1, RRS1, IL17RD, BHLHE41, SURF6, MRPL16,
FGF5, ROCK1P1, FGF2, DUS1L, VAMP2, NRROS, COL4A4, SEMA4D, BRI3BP, DNAJB11, SYK, ARHGAP25, TNFAIP2, MIR6790, COL6A4P1, HAUS6, EEF1AKMT2, PSMC5, SLMAP, AC012368.1, PTGFRN, WRNIP1, PHF20L1, ENSG00000237004, ENSG00000254860,
ENSG00000273472, NOC4L, CSGALNACT2, F12, SCD, CD72, ENSG00000270332, GNG4, GTF2IRD1P1, HECW1, XRCC2, RCSD1, ENSG00000240063, LOC105372753, TMC8, ZNF451, ERRFI1, NANP, PCCB, PRR11, RNF144B, ZER1, ENSG00000103472, ENSG00000253234, HTATSF1,
ENSG00000261423, PHOSPHO1, SHC1, SARS2, LRSAM1, INTS8, TPM3, DLGAP1-AS6, ESRP2, ENSG00000280852, MIR2113HG, RNU12, ANKRD29, MT-ND6, ATXN1L, ZNF804B, IL1R1, IL27RA, ACOX3, ZKSCAN5, DAGLA, ZFAND2B, BNIP2, LBX1-AS1, ENSG00000240429,
CFAP73, ZNF281, ENSG00000224616, CNPY2, RBMX, BRAF, ENSG00000283549, RBSN, SC5D, GCLC, ENSG00000250222, GLOD4, AREL1, PDXP, HSPA5-DT, PAQR8, EGLN2, ITPKA, LYST, MAPRE2, CPLX3, RPL37A-DT, RAB8A, LOC100422399, RHPN1-AS1,
MTA2, LINC01287, ENSG00000260479, GET1, DNAH2, ENSG00000258989, ENSG00000228485, TNFRSF10B, SLC25A22, RNU6-451P, ZC3H12A, AL355472.2, BRD9, MXI1, AC027644.3, ENSG00000250622, ENSG00000231840, PRR14L, STAU2, AC009163.7, MBD6, NDUFV2, AL392172.1, ENSG00000259054, CROCCP2,
PPP1R13B-DT, RNF40, RANGAP1, ADAM17, SLC27A1, ENSG00000254854, STRIP1, DYNLL2, AK6, ZNF268, TRIM59, ZBED5-AS1, TBX1, IQCH, ZNF622, FBXL14, SLC9A1, RACGAP1, AL358472.4, DHX29, USP13, AC063965.1, CUL4A, LOC105379350, SNORA71E,
RAB11A, ARHGAP5, FSAF1, UBA52, ENSG00000263307, CAPN3, NDUFS3, AL513320.1, ARL2, DDHD1-DT, DHRS3, PKP4, STARD9, DDX24, SYVN1, AP2B1, CFAP97D1, ABHD1, STX18, DGKD, PPP1R3B, HEY2, NBPF15, POP1, EP300,
TBC1D5, ABCE1, ENSG00000254779, CELF1, FARSA, H2AC17, CHMP1B, ENSG00000282033, LHPP, LOC105274304, PMS1, NOP35P1, STAG1, ST7-OT4, HIRA, MAPKAPK3, SYP, HAUS2, DIAPH1-AS1, BCKDHA, H2BC17, NABP2, KCTD13, SCOC, GAS1,
ZNF805, ATP2B1-AS1, SPAG1, COMMD3-BMI1, COQ5, MAP3K4-AS1, SPATA20, BTLA, PLCB4, LIG1, NSRP1, MIR3681HG, HAGHL, H4C2, RRP36, MDC1, ENSG00000246100, AL356859.1, LINC00968, ENSG00000268575, PAQR4, ACVR1C, ATP6V1D, APH1B, ENSG00000233747,
TBCEL, TRAJ33, FAF2, USP40, SAXO6, AC008734.2, STUM, OXCT1, GALC, PAAF1, ENSG00000269749, ENSG00000213409, ATP1A1, ITSN2, METTL16, TAF9, SERAC1, CAPRIN1, ENSG00000271853, TRPC4AP, PDIA4, LGALS8-AS1, BICD2, RALYL, KANK1,
ENSG00000283403, PGA3, ANKRD12, ACBD7, ENSG00000277108, H2AC7, RNU6-881P, HOXA10-HOXA9, SETD3, ZNF775, DLX1, NT5C2, TMEM184B, IL4I1, SEPTIN10, STEAP2, ENSG00000269139, BRD1, GYPC, DIP2A, C2orf69, SNHG12, PIGR, BEND7, SLC26A6,
RNVU1-2, AC010271.2, CCHCR1, SNRNP40, RFX1, ALDH3B1, VNN2, LMNB1-DT, C1GALT1C1L, MCTP2, CDS1, TPPP, GTF2IP12, COX7CP3, TRPM7, AC093702.1, COL13A1, ASCC3, NCOA4, THOC6, SLC44A1, MCM9, SLC38A6, KATNA1, USP46,
ZNF267, NUBP2, TMCO1, LRP11, FBXO43, AC108142.1, CLTCL1, ENSG00000255968, SKIL, ADAP2, LINC00385, RALGDS, TCEA3, AC069148.1, ENSG00000254610, RPS5, FAM120A, SLC4A4, COPG2, FAM184A, TRAJ52, AL392046.1, KCNA2, ZNF417, CELF4,
UQCR11, TAOK1, EFCAB7, PHKG2, ACVR2B, ARPP21, TMEM250, QRFPR, DDX60L, PPAN-P2RY11, SUV39H2, LOC105369167, EWSAT1, FBXO34, DNM2, HAPSTR2, SMG1P4, BRD4, SLC25A6, CST3, CCDC148, CSRNP2, NLGN2, ENSG00000213888, ENSG00000231808,
KCNJ4, DBNDD1, EPB41L3, LLGL2, LAMP5-AS1, COTL1, SLC8B1, CIMAP1B, EPB41L2, VPS4B, AC078909.1, ZMYND15, ENSG00000278013, CSRP1, SNAPC1, NRIP3-DT, GNAT2, MPHOSPH6, DOCK7, TSGA10, RNASE4, MRPL44, LURAP1, CHD7, UBE2A,
KCNAB2, ZNF174, RAB29, AL133268.3, CEP83, ADIPOR1, LINC02709, CASTOR1, PSTK, AMZ2P1, COP1, ENSG00000260170, NDUFA3, GART, MAP6D1, AL354892.2, SLC25A35, ST3GAL6, RAD21-AS1, ENSG00000242244, AP3S2, ELMO1, STRN4, BRAT1, ERCC2,
Metazoa_SRP, ZNF827, ENSG00000267312, TTC19, SLC5A3, LOC105373411, IRAK1, UBE2E3, ENSG00000243300, LRRC36, FAM120AOS, AC090360.1, RELL2, STARD6, TLL1, CDYL-AS1, CENPU, LOC124904039, FZR1, TM9SF1, WNT5B, AVL9, PRO1804, CACHD1, DCAF15,
DICER1-AS1, TMEM14EP, ENSG00000196605, SENP1, CCDC43, CTDSP1, LOC124903667, PPP2R1A, ENSG00000255992, SEC14L2, AC017104.1, INPP5K, ZNHIT3, FCF1, WIPF2, RMRP, KDM2A, SYT10, TPD52L1, ARAP2-AS1, RAB11B-AS1, METTL24, CENPT, ENSG00000246250, ENSG00000232504,
AC007100.1, TMED3, ENSG00000267598, MFSD8, HYKK, FGF14-IT1, PKIB, ENSG00000235924, AFG2B, SMIM19, TTC36-AS1, P4HTM, HLA-DMA, GNL1, ZNF513, AL353708.1, GRB10, ITGAL, RTF2, HELQ, AC064834.1, EHD1, SENP3, DDX19A, TLE3,
CCDC51, MIR1-1HG, ENSG00000273596, IZUMO1, ASCC1, PENK-AS1, PARP2, CSHL1, ENSG00000225173, COPB2-DT, PRR19, HIF1A, TMEM25, ENSG00000244036, ENSG00000229413, PLA2G5, BTBD19, POLD1, QTRT1, H2AC20, ENSG00000240875, KIZ, VKORC1, TAB1, TTC7B,
LINC01124, AC008608.2, TAF3, ORMDL2, GGNBP2, BRIP1, NCALD, RPS14, LRRC8C, PTPRG, TMEM209, ZNF232, PDSS1, CTSD, ICAM5, STK33, DDX55, LOC101927839, TSC22D4, AC005972.1, SFTPC, GGA3, HSBP1L1, ENSG00000226886, SART1,
HNRNPUL1, TOPAZ1, AC091045.1, NSUN5, PTGES3L-AARSD1, KCNK6, UFSP1, SLC45A3, SRR, MIR6090, HMG20B, SMARCAD1-DT, PKMYT1, GPR141, SPCS2, ENSG00000250264, H3C8, RTL10, LOC100418888, CDK9, TIGD1, ENSG00000276302, ZNF684, ZNF219, PPP1R9A,
SUCO, ENSG00000225969, ACACB, UNC5A, EMC6, PLCB2, NAA50, LOC124904812, ENSG00000214289, LINC01778, POU2F1, EPHA7, LINC01300, SHISA9, DYNC1LI2-DT, TPST1, ZNF426, ZNF566, RAB3D, ACOT4, TRIP6, AP000350.5, ENSG00000259003, BBOF1, GFI1B,
ENSG00000268133, ENSG00000268400, KANSL1-AS1, PAM, ZNF596, LINC01679, SETBP1-DT, ENSG00000258668, AKAP17A, MIR212, R3HDM2, AC064801.1, MARCHF10, FBF1, POLG2, ROCK2, SLC38A2, CHST15, RPS3AP18, SMARCA2, ENSG00000273004, NRXN3, CREBRF, MRPS35, CELSR3,
BRD10, ENSG00000229582, ZNF326, CCDC88B, ANKRD31, ENSG00000278592, CSPP1, RANBP10, ENSG00000229989, PMF1-BGLAP, CTPS2, MCM5, C1orf74, ENSG00000276087, SPMIP4, ACOT13, HERPUD2-AS1, ENSG00000145075, ENSG00000213082, BDP1, UBE2G2, ZNF436, TSPOAP1-AS1, ENSG00000233656, DLG4,
PDAP1, TMEM127, ZNF821, CPED1, RAPGEF2, RHOB, SEC23A-AS1, ENSG00000268784, MAP3K9, PTPN4, ENSG00000283352, CARD10, GPR75-ASB3, PRIMPOL, KYAT3, ITPRIP, SLC15A4, CCL5, CLCN5, MGST3, RALA, ESD, PAPSS1, CEP41, SMG9,
TASOR, ABRAXAS2, FANCM, SNX25, FRRS1, TRPM4, ENSG00000232298, ENSG00000237436, ADAMTSL4, ANXA2R-AS1, CRELD1, ARID1B, YWHAQ, TMX2, ENSG00000249249, HEXA-AS1, ZNF260, DSC3, SHQ1, CRY2, YIPF2, MYO9B, JPX, NEDD1, MIR6740,
TCTN1, WDR35, SH2D5, CYYR1, AXIN2, ELOA3D, HOXC8, GALT, ENSG00000283208, ZMPSTE24, IFT46, TAF7, ANGPTL2, TFPT, LRRC14, BZW1, MIRLET7IHG, PMPCA, CCDC14, SPHK1, ENSG00000253133, FDXACB1, HOXA10-AS, TRPM6, PHB2,
MAP3K10, RBM12B, UGDH-AS1, AL391069.3, TIMM22, ENSG00000257221, WWC2-AS2, TGFBRAP1, RANBP1, PVT1, ENSG00000260148, ENSG00000242162, TRAF6, ENSG00000283332, FKTN, ENSG00000254732, ETAA1, DLGAP4, GCH1, CCSER2, TRIM14, APP-DT, BCL7B, PCNT, CENPO,
TULP3, CHCHD6, ENSG00000255835, B4GALNT3, WDR86, NUDCD2, ALOX5, MTRF1, OLFM3, ENSG00000260493, TMEM126A, KLRG2, MIDEAS, NDUFV1, NCOA7, TOP1MT, ATP2C2, MSC-AS1, PGAP1, GNAI2, MAP4K3-DT, PARVB, LOC105371062, MTERF3, ZNF3,
ZNF382, DSP, ENSG00000278952, NME1-NME2, ANKIB1, MED15, HEXD, ENSG00000279609, SH3RF1, RPP40, SNORA73A, TXNDC9, ELANE, ENSG00000227766, THAP3, PSPH, STAT3, RTRAF, ELOC, DNM1L, MIR152, ADAMTS13, VIRMA-DT, PLK4, KCNJ2-AS1,
RNY1P6, SPRED3, THUMPD3-AS1, INSR, LINC01664, DNAJC22, LRRC8C-DT, RRAS, CCNA2, HYMAI, UQCRFS1, TSFM, ENSG00000272677, LARS2, DPY19L3-DT, ENSG00000242337, MGC12916, ABHD13, SLC38A8, H2BC10, CCDC194, CNOT6, AC004771.4, ENSG00000261884, MIR1284,
ZMAT2, HOXD10, SLC35C1, TFPI2, STYK1, HBD, IQGAP3, CRADD, PIP4K2A, PIAS4, PLXNA3, MARCHF4, RNF31, CD46P1, CHRNB1, C6orf52, PHF21A, LTO1, NR3C2, HSPE1, ENOPH1, TMX3, ENSG00000256725, SUV39H1, PMF1,
ENSG00000267583, VEZF1, ZBTB20, ATP5MF-PTCD1, TRMT11, SYT3, LOC100288637, BANK1, STK35, PIK3C2B, ENSG00000257921, POLE4, LINC01132, EEFSEC, DMPK, SFTA3, DBF4B, BLCAP, ARFRP1, ENSG00000231544, PCBP3, TMEM43, MCCC2, MIR4519, TWF2,
ENSG00000169093, TMCO4, DRC4, AC138466.1, NEDD4L, PIWIL4, RGS9BP, HDAC6, TBK1, TMC5-AS1, FAM193B, AL135905.1, CFAP119, FAUP3, SOX2, PRMT7, ZNF580, ZSWIM6, ENSG00000277830, CBX4, SLC8A1, TSEN2, LZTS3, SYNJ2, ENSG00000256164,
PTGER4, C19orf53, FBN2, N4BP2L2, SLC35G5, TMEM18, ENSG00000197182, ATP2B4, ZC3H18, CCDC106, IL6ST-DT, MARCKSL1, LSM6, SEMA5A, NDUFB2, STIP1, IQCH-AS1, SELENOS, ZNF585A, ELF1, SLC37A1, ZNF138, PRKAR2A, AC010198.1, BICRAL,
SRSF8, CHSY1, GNG5, NQO2-AS1, ENSG00000279229, SEC61B, SURF2, WDR4, ZBTB7A, ENSG00000260101, RBMS3-AS3, ACADM, PGM5P3-AS1, CLK1, LINC00355, ANKRD34A, ENSG00000274430, TMX2-CTNND1, C6orf58, TRAPPC5, ALS2, AL645941.3, CEP135, COL22A1, ENSG00000214439,
RPL10P2, RPL23AP79, AANAT, AC006449.6, KMT5A, METTL21A, EGFL8, LOC100129344, SDCBP2, ENSG00000175170, STOX1, DZIP3, MPI, FOXD1, LYSET, SLC67A2, SUSD5, ZNF654, PDCD2L, ADD1, AC017083.1, PPFIA4, AC100778.2, ENSG00000282988, AKT1S1,
ZFC3H1, ZNF394, ZNF501, ATP9A, ENSG00000258674, AC069185.1, TLCD1, SNAP47, F8, ZNF584, RN7SKP175, ENSG00000283580, TRIM36, PGPEP1L, NICOL1, FASTKD5, GLRX3, MIR4648, ENSG00000271064, HIC1, NOP14, ATP5IF1, ENSG00000279613, RNU4-2, DISC1,
CPLX1, MPC1, RNVU1-19, VWDE, LRRC28, CHTF18, SHPK, SLC43A2, MIR6079, EXD3, CZIB-DT, ZNRF3, ITGB5, AL157904.1, RNF168, ENSG00000258384, AP000936.1, CASP3, ENSG00000226435, TIGAR, PPP6R1, MFSD12, METTL1, SF1, CC2D1A,
MBP, TNFRSF14, ENSG00000253477, SERTAD3-AS1, PIGQ, SLC60A2-DT, PIK3R2, TSG101, RIPOR3, MAN1B1-DT, FASTKD1, GGA2, CASP8, MCMDC2, AC012676.3, SRD5A1, BIRC3, SNAPC4, MYO1E, AC104123.1, RRS1-DT, KCNK3, SGK1, FECH, LOC107984643,
MACROH2A1, LBX1, SNORD2, INO80D, SYNGR4, HYDIN, STT3A-AS1, EXOSC9, EEIG2, CLEC4OP, GPR107, LINC00620, GNB1L, FYB1, CACNB3, ENSG00000261242, AP000282.1, EDEM2, TNS3, TMEM229A, RBM48, PIH1D1, APTX, ANKRD28, RPS15,
GAREM1, COPZ2, ARRDC1, AC015802.4, ENSG00000283679, AC005972.3, GLI4, MED19, NXF1, TBCC, ANLN, RNU1-1, METTL13, SYAP1, CRKL, RNF217, NSMCE4A, ENSG00000273432, NAA60, PRKCA, NOTCH2NLA, ZNF672, MGP, ZFP69, POFUT2,
BASP1-AS1, SYT12, TRAF3IP2, RBM24, MRPL3, GABPB2, TMED5, SRP14-DT, LOC124907725, ELP3, MIR3195, DKK1, GTF2E2, NCK1, FXYD2, MIRLET7I, RBBP8, GLIPR2, MANF, TMEM266, NPW, ASH1L-AS1, SNORA24, EPHA5-AS1, STX1B,
FBN1, GARIN5A, AC022784.3, CCNL2, ROMO1, SETMAR, GLI1, DPY19L2P4, NUDT8, ARSG, RBM5, CCT3, GRHL3, ABCA11P, LRPPRC, LOC105376314, ENSG00000241721, SLC40A1, SCN4A, ATXN7, GINS2, FRS3, ACTR5, YARS1, PPP1R16A,
LOC124904642, TRAPPC10, RNU6-9, RNF220, KGD4, EIF2AK3-DT, ARHGAP22, XYLT1, DYNLRB1, PDXDC1, CX3CL1, ADORA2B, ENSG00000259275, ABR, HOXD11, EPM2AIP1, ITM2A, PCTP, SRP68, SLC6A9, MIR3143, BARHL1, MIR3189, CAMK2G, ENY2,
RETREG1, HDHD5-AS1, GLB1L3, RRM2B, COQ8B, MYC, CCDC112, VGLL4, ZNF804A, PTK2, TPRN, PSMA3-AS1, USP35, KCNB2, FAM86EP, ENSG00000234402, LOC124902860, SERTAD3, WARS2, ENSG00000176222, CBLN3, STX16-NPEPL1, HIPK1, CDKL2, EDIL3-DT,
AHRR, ZKSCAN2, CYP20A1, SPATA7, GOLGB1, RGS14, DBIL5P, CAPZA1, ENSG00000276528, CBX7, SLC39A10, PAN3, YWHAZ, SLC9A6, YPEL2, RNF146, SLC25A3P1, PWWP2A, BCRP8, ENSG00000271099, AL158207.2, MRPL19, AC108002.1, LAMC2, ARVCF,
ENSG00000257489, FKBP9, GUCY1A2, DHRS13, DMRTA2, AC093512.1, AP5S1, APEX1, TXLNA, HEATR5A-DT, FAM3A, PIGV, LOC124900516, SELENOM, TNFRSF21, RBM17, SSH3, ENSG00000274864, ILDR1, IRAG1-AS1, ENSG00000233639, ZNF280D, BBS12, NOG, RAD51AP1,
TIAM2, MPLKIP, ETF1, MYEF2, PHAX, SLC10A7, AP5Z1, RN7SL692P, SCPEP1, SEMA4B, ENSG00000274845, ENSG00000253981, CAP1, DNAJC1, MIR3153, OAF, BZW1-AS1, SNRPA1-DT, ZNF182, DDB1, LIN28B-AS1, RABGAP1L, PRPSAP2, ENSG00000261427, ANKRD6,
GANC, PRRT3, CHL1, EML2, ENSG00000140650, LINC02356, LINC03235, EIF1AD, AC025262.1, ENSG00000278822, NUDT6, LOC105373974, USH1G, C1orf50, ARHGAP11A, GOSR2, BTN2A3P, SEC14L1, PLSCR1, TMED7, PPP1R1A, SAMD10, LPGAT1, LRP6, KIF15,
CHAF1A, DUSP8, NOXA1, DOCK9, HDHD2, BRME1, LINC01126, EML6, CYP51A1, ENSG00000277524, SSX2IP, SCAMP1, ZBTB37, RN7SL121P, BMF, SPRYD3, CDH13-AS2, CNP, RANBP3, TRIM8, GINS1, ANO7, NEMF, ZNF618, LYRM9,
ITGB8, HCCS, LOC100419928, CRIP1, ARHGAP4, COL2A1, PPFIA1, SNHG7, ANKRD40, KDM4D, OR13C2, FERMT1, ANXA8, ZNF692, NSMCE1-DT, AC134043.2, POU6F2-AS1, PPM1G, EIF2A, GINS3, UBIAD1, MSANTD2, NEDD9, DNAJA2-DT, RARS1,
SURF4, ARID2, LRRC8D, ENSG00000228323, UBN2, TSPO, LGALS4, ENSG00000273154, ZNF559-ZNF177, MRPS18B, ENSG00000260806, ZFP36, COX8CP1, CXCR3, NUP54, CLHC1, SLC38A1, GNA14, MINK1, AC090774.2, KCTD9, PLXNC1, MTG1, PRDM1, PDCL3,
UBE2B, AC016229.2, ENSG00000272721, PLPP3, MEGF9, RAI1, PHLPP1, ENSG00000272800, BSCL2, PPP4R3A, NACC2, TMEM164, BMS1P1, ANKHD1, MIR7-3HG, SULT1A1, ZNF225-AS1, ENSG00000267282, DDHD1, WDR38, ANP32E, ENSG00000269303, USP53, SLC25A37, CXCL16,
GRIK5, BROX, SZT2, ANKRD45, PLGRKT, SPECC1-DT, DNASE1, B4GALT4, TIAL1, BCL3, ENSG00000280916, ENSG00000260657, GNPNAT1, RMDN2, CD55, PTPRH, PRDM6, TMEM221, MEAF6, NCKIPSD, RSPH4A, DENND2D, ENSG00000163602, AC254629.1, XPOTP1,
EMC7, SP7, ZRANB3, LINC02772, ENSG00000267751, KIAA1614, MAP2K5, NUP62, FCSK, ENSG00000228624, NDUFB4, MSRB1, IFFO1, RHOH, PTPRZ1, CCDC97, LOC283683, MEF2C, GTF3C1, ERO1B, HSD17B12, NDUFA12, SPRY1, PIK3R5, ARHGEF5,
KCNJ11, ENDOV, ZC3H12C, AC008655.2, SCARNA17, TRPC3, LINC02846, TMTC1, ENSG00000231916, CAPN12, AFF4, TEDC2-AS1, ID2-AS1, SP5, LGALSL, GALNT10, ZNF14, PAFAH1B1, AC091167.5, STEAP1, SPATA4, FBXW7, CLK4, ADPRHL1, GTF2IP4,
RBKS, AC211433.2, LOC124904669, ENSG00000235559, DSC2, KMO, RICTOR, PLK5, ZNF674-AS1, UBXN1, TMEM237, H3C6, ASCL1, ALG10B, ENSG00000149557, GID8, SLC33A1, AC135048.3, AURKAIP1, NUDT2, MEX3C, SERPINB6, SNTG2, LYRM1, PBRM1,
CEP250, SLC25A36, ABCC8, RN7SL471P, MTCYBP18, CA13, FAM117B, MYL12A, ADAMTS16, SREK1IP1, SDCCAG8, WASF2, HNRNPH1, NELFB, KRAS, NUP93-DT, SNORD93, DCUN1D3, LINC02610, ENSG00000249650, S1PR1, SLC29A4, NFKBIZ, ZNF616, KNSTRN,
CIAPIN1, DYNC2I2, LIAT1, PPP4R2, MT-ND3, ZNF296, LATS2, LAT, SCAANT1, TMEM258, ENSG00000239911, CLN6, CTCF, UROS, PLPPR2, ENSG00000215156, PAM16, RIPK1, SPSB3, B3GALT4, CHD1L, MORN5, EEA1, NEUROD4, AL158152.2,
C1orf198, RBM18, ENSG00000283233, ISL1, SAP30L, LOC115308161, PLEKHA7, TMEM65, TMEM59L, LGMN, LRRC61, PHLDA1, COL6A1, ENSG00000245526, MT-CO3, MICAL2, TEX14, SEC63, ZNF398, RPS23, ENSG00000272459, SIKE1, CLYBL, LOC729732, TSR1,
BCL6, PARD3B, HTD2, SH3BGRL, HOXA5, SYCE1L, RNA5SP240, ACAA1, PITPNA, LRRTM1, SUPT20H, VPS13A, ZP3, COL9A2, GOLPH3, APLP1, PER2, APOC2, CERS4, MAP3K11, PEX6, ANKRD7, DMAC2, POM121C, GTF2A1,
ADCY9, CCDC167, TYMSP2, SETD9, TEAD1, USP21, SERPINB8, TWSG1-DT, RYK, SHARPIN, DTNA, ENSG00000231188, MIR193A, ETFB, GPN3, SH3RF2, ENSG00000259205, EGFR, AC107373.2, ENSG00000259363, CGGBP1, ZNF184, BRD3, FBN3, LOC124901355,
NDRG3, CFAP36, SLITRK5, ENSG00000223734, ANKRD17-DT, ENSG00000277444, CORO1C, GTPBP6, NAIF1, CBX2, TSPAN31, EOLA1-DT, PRRT2, PEAK1, ENSG00000166848, PCYOX1L, CUL1, SERGEF, TP73, ENSG00000256500, CFAP221, RRP1B, CCND3, SH3BP5, CDK11A,
PLXNB2, REV3L, OLA1, STPG1, TSPAN3, ENSG00000232903, PLD1, CDK5RAP3, MEGF10, FEM1C, PTPN21, FMC1-LUC7L2, FBXO27, FAM131B-AS2, ENSG00000237753, LIFR-AS1, TDP1, RPL32, CPEB4, KRT15, MOB3C, CD24, VASH2, ZNF649, ITGAE,
DCAF16, FAXC, SHISA2, LINC01303, SEC16A, ST6GALNAC4, SMTNL2, ENSG00000228350, BCAP29, SNX13, GOLM2, MIR3913-1, DYRK2, WBP1, B4GAT1-DT, AL031123.2, ERICH5, BMP2K, TMEM121B, AC064836.3, PVR, ENSG00000236200, SUGT1P1, CRIM1-DT, RBM4,
NAA16, TRAPPC12, SULF2, PLXDC1, ADM, ENSG00000258813, SSC4D, PTOV1-AS1, TTL, SHKBP1, DIS3L, CEP89, GCLM, ELP6, LPAR2, FAHD2A, CKLF-CMTM1, GPI, ALKBH6, C2CD5, POLD2, BCL2L13, MIR205HG, HEMK1, METAP1D,
SPDYA, EZH2, ARL1, TYW5, AKIP1, CHST9, FLYWCH2, DDR1, ASS1, SEL1L3, MAPK8IP2, AC021188.1, SEC31A, CUL7, RIPK2, ALOX12, LIX1L-AS1, MSLNL, IRF2BPL, KLHL6, NKIRAS1, FARP2, CCDC93, CD247, EPIST,
VMP1, ZNF391, PCGF2, MROH5, TECPR1, AC005696.1, PODXL, MBD5, TRPC1, PACSIN3, FBXO17, AFG3L2, CRTAC1, AMBRA1, CKMT2-AS1, ENSG00000177738, ANXA2R, ENSG00000237863, STIM2-AS1, ZFTRAF1, ALKBH7, PIMREG, RNU6-92P, PAX2, ACVR2B-AS1,
ENSG00000279781, AFP, DNM1, TNFAIP3, GPD2, TERF1, SGTA, TINF2, MAPKAP1, AGBL2, IKZF1, TMEM107, MRM1, IFFO2, FASTKD2, APC2, TBC1D14, ENSG00000271365, AC009309.1, ARL2-SNX15, ENSG00000215146, FADS2, ZDHHC16, AKR1E2, BPNT2,
DRG2, MT-TE, SFRP4, ERAL1, ID3, TPK1, LINC01607, NEMP2, INTS15, MOGS, FKBP4, CKLF, LINC01260, MDM4, COX20, COL1A1, IKZF3, FAM86KP, OXSR1, FZD7, YPEL5, MAPRE1, KCNIP4, CHCHD2, EMX2OS,
LARGE1, ACRBP, LDLRAD3, PHKA2, MIR6821, DOCK1, CDHR2, FAM47E-STBD1, PPP1R1B, ENSG00000226314, CDK7, AC021549.1, CSMD1, HSD17B1-AS1, AL445685.1, KDM5C, ILRUN, TNK2, MRPL18, ENSG00000279605, SPAG6, PPP1R35, RPS28, GBA2, DDX19B,
AMMECR1L, MAPK1, SEPHS1P6, VPS13D, RUBCN, DCXR-DT, ANKRD50, ZNF8-DT, RPS26, CAPN15, INSIG1-DT, ZNF526, ARHGAP45, MYH9-DT, AC007881.3, FAM86JP, DYRK1B, NCAM1-AS2, MTTP, HNRNPL, DCLRE1B, PIGN, CHAC1, BMP2, ENSG00000259342,
SNORA25, PSMD3, ST8SIA6, SEC1P, MED28, GSN, ENSG00000282682, FNDC3A, LINC01944, H4C3, COX7C, SORD, HJURP, HLX-AS1, ENSG00000250938, ZNF609, KIF22, MKLN1-AS, NSUN3, EPHX4, CNPPD1, MAFF, PPARGC1B, TMEM98, SLC71A2,
RNF170, CYB5A, CHMP6, NIPSNAP2, ENSG00000260714, LPCAT1, AC016773.1, SYNGAP1, LINC02983, ENSG00000248015, TM4SF19, FTSJ3, PRDM15, ANKLE1, SMYD5, CRIP2, PKDCC, CLCN3, MCUB, CDKL1, FGFR1OP2, LMO7, SMIM15, RBFOX2, SLC25A42,
PDCD10, LGR4, NUP153, AC009630.2, LYSMD2, ENSG00000234636, EIF2S3, KRTAP2-3, STK25, UCHL5, SSB, GABARAPL1, TRAPPC11, INTS2, PKLR, ENSG00000253695, ENSG00000233672, PNMA2, DCUN1D2, SACK1B, SLC3A2, AC133550.3, KLF15, NBPF1, AL357874.2,
PLPPR5, OSBP2, CCZ1B, PLPP2, MOCS2, UIMC1, PARP4, BNC1, IL10RA, THAP4, ZDHHC15, NDUFB10, CRACD, SLFN12, RAB8B, ENSG00000124593, AC015912.3, FHOD3, NTNG1, AC004882.2, CREB5, PLEKHA8P1, ENTPD3-AS1, STT3B, SEPTIN7,
PLCXD1, LOC124903031, AC005013.1, ZNF93, MINDY2-DT, SIGLEC6, ENSG00000277602, ENSG00000267905, TMEM260, FBXO4, UBTD1, ARMH3, NFYA, INSM2, KCNG1, ENSG00000275646, GUSBP2, ARID3B, PIGX, PROSER2, HMGN1, OSTF1, TMEM30A-DT, HSPA12A, CDC37L1,
LINC02569, ENSG00000200084, SLC4A2, ENSG00000262772, RNF217-AS1, ENSG00000275468, KCTD5, ENSG00000272921, KHSRP, TUT4, SNORD38A, ENSG00000228737, IRGM, TNC, ZNF346, KAZALD1, AGPAT5, BMERB1, MYO3A, FXYD7, ENSG00000280440, RNF145, RPS18P5, MINDY1, AC068790.6,
FAM151B-DT, TEDC1, TRMU, ZNF667-AS1, SFTA2, AC008897.2, LYPLA1, LURAP1L, RN7SL749P, PARD6G-AS1, NPY5R, RRBP1, ENSG00000276141, ENSG00000279827, ENSG00000272679, ENSG00000215283, RIDA, SLC2A10, EXOC4, RNA5SP155, AL160291.1, LOC105369885, MTHFD2L, RNU6-975P, CORO6,
ARGLU1, KYNU, RRP7BP, MIR320A, MTF2, TTYH1, SNORD12, PMS2, IRF2BP1, CIMIP5, TTLL12, THOC2, POMK, MEGF8, ZNF780B, TOR1B, AC138393.3, RCC1, BPGM, COMMD5, REXO5, AC105137.2, TNRC18, ENSG00000283064, IRF1,
GSX2, PRKD2, PLEKHF2, LOC101928335, CLSPN, PHTF2, UBE2F, PPP2CB, GXYLT1, AP000692.2, GNAL, PSMD2, LOC105377155, AL139286.2, PMAIP1, BISPR, KAT2A, LINC02506, IFI16, ETNPPL, ENSG00000229048, ANK3, IFNAR1, TMEM123, P3H4,
ENSG00000270761, SFMBT2, TRIM37, AC117383.1, TTC8, AC092807.3, MT-ATP6, GFM1, KLC3, FAM117A, ENSG00000224318, NSD1, LINC02870, ENSG00000202360, ZNF189, LINC01686, SELENOOLP, SH3GLB2, HGD, FANCF, CPT1A, ZNF484, MYL5, ENSG00000271949, DHCR7-DT,
ENSG00000226944, ENSG00000249673, CEP112, SLC16A5, ATP8B4, ZFY, KLF4, PPP2R5A, ITGA9-AS1, ENSG00000267676, ENSG00000225675, HPS1, PALD1, TMEM147-AS1, TBCB, ULBP1, AZU1, C6orf62, VCAN, CLBA1, ADGRF3, PRKAG1, H6PD, HACD3, ENSG00000254973,
KIF7, TMEM215, PSMC3IP, TULP4, C21orf91, HERC6, SCRIB, MGME1, B3GNT4, ENSG00000270560, MED28-DT, ITPR1, RNU6-1231P, GSTP1, GMPR, RNA5SP488, ENSG00000263063, KRABD3, SBF2-AS1, MCPH1, MAFK, TMOD1, ENSG00000267261, TVP23A, RPL15,
MYL6B-AS1, MMP25, TOX4, ZNF710, SNORD15A, HHAT, ENSG00000182109, PPCS, PPP2R5C, SAXO3, AL138767.1, KRT18P12, CDKN1A, RNF111, ENSG00000267552, FBXL4, TMEM229B, ENSG00000247735, AC104187.1, NECTIN1, ANAPC15, RCN2, USP47, NOL3, UTP25,
OLFML2B, CPT2, TFR2, RAP1B, GFOD1, CPPED1, GUSBP11, TAP1, COMMD6, SKA3, IFNA2, RAD50, R3HCC1L, EBPL, SP9, NXPE3, CCT8, CCDC38, MDP1, HMGN4, NUDT5, AC106739.1, CEACAM19, AC012485.1, HPS4,
MYO10, PRRC2B, CSNK1E, EGLN3, AC242426.3, BEND3, SNCA, AXIN1, BTRC, RXFP3, UBE3C, LINC03014, SLC29A1, SLC1A5, CLDND1, TRAPPC8, TOMM6, ZNF473, CENPV, ENSG00000270412, ADAMTS3, EPB41L1, ENSG00000270504, NSG2, ENSG00000243766,
AC009403.2, VPS26A, RPL36A-HNRNPH2, CFAP58, GYG1, SLC12A5, TGIF2, FZD6, LFNG, ZNF140, LOC105372988, TUT7, AC003101.2, CTSK, ENSG00000261727, WWC1, TAF12, YAP1, PLAAT5, GCN1, ATF4, ZNF808, SRF, UBE2QL1, LOC780529,
TWNK, ABHD14A, CCN2, SON, TOB1, CCNI, HMX2, RECK, SNRPG, BLM, LOC105372430, METTL17, LINC01844, ABHD8, ARHGEF19, EXOSC3, ARMCX3, MRPS31, QARS1, ZBED8L, HERC5, C19orf73, USP14, CDIN1, EPC1,
TPM3P9, NHS, IL12A-AS1, IGHVII-30-1, RGL2, ENSG00000258982, NCOA1, GBA1, PRKCQ, FAM229B, RSU1, ORC6, AC010632.1, MBNL3, ENSG00000133961, ENSG00000254483, ASTILCS, PARD6G, IQCE, RPL13A

Factor: MLLT1 (MLLT1 super elongation complex subunit)
